Organism: Homo sapiens
Source: Harmonizome dataset Virus MINT Protein-Viral Protein Interactions
Set type: viral protein
Association: protein-viral protein associations from curated protein interaction studies
Measurement: association by literature curation

Genes (11):
EFEMP1 FBLN5 LZTS2 NTN4 PARP4 PHYHD1 PLSCR1 SELENOP SH3GLB1 SNX4 TRAF2

Gene set: P0C723
viral protein derived from Epstein-Barr virus (strain GD1) (Virus MINT)
